# Atherosclerotic_plaque

Organism: Homo sapiens
Source: Enrichr library Jensen TISSUES
Set type: genes or proteins expressed in a tissue or cell type
Resource: http://tissues.jensenlab.org/

Genes (69):
- ABCA1 (ATP binding cassette subfamily A member 1)
- ABCG1 (ATP binding cassette subfamily G member 1)
- ACE (angiotensin I converting enzyme)
- ADIPOQ (adiponectin, C1Q and collagen domain containing)
- AGTR1 (angiotensin II receptor type 1)
- AKT1 (AKT serine/threonine kinase 1)
- ALB (albumin)
- APOA1 (apolipoprotein A1)
- APOB (apolipoprotein B)
- APOE (apolipoprotein E)
- BSG (basigin (Ok blood group))
- CCL2 (C-C motif chemokine ligand 2)
- CCL5 (C-C motif chemokine ligand 5)
- CCR2 (C-C motif chemokine receptor 2)
- CD163 (CD163 molecule)
- CD40 (CD40 molecule)
- CD68 (CD68 molecule)
- CMA1 (chymase 1)
- COG2 (component of oligomeric golgi complex 2)
- CRP (C-reactive protein)
- CX3CL1 (C-X3-C motif chemokine ligand 1)
- CXCL8 (C-X-C motif chemokine ligand 8)
- ELN (elastin)
- F3 (coagulation factor III, tissue factor)
- HBA1 (hemoglobin subunit alpha 1)
- ICAM1 (intercellular adhesion molecule 1)
- IL10 (interleukin 10)
- IL18 (interleukin 18)
- IL1B (interleukin 1 beta)
- IL6 (interleukin 6)
- INS (insulin)
- ITGA2B (integrin subunit alpha 2b)
- KANTR (KANTR integral membrane protein)
- LDLR (low density lipoprotein receptor)
- LPA (lipoprotein(a))
- MAPK8 (mitogen-activated protein kinase 8)
- MMP1 (matrix metallopeptidase 1)
- MMP2 (matrix metallopeptidase 2)
- MMP3 (matrix metallopeptidase 3)
- MMP8 (matrix metallopeptidase 8)
- MMP9 (matrix metallopeptidase 9)
- NOS3 (nitric oxide synthase 3)
- NR1H3 (nuclear receptor subfamily 1 group H member 3)
- OLR1 (oxidized low density lipoprotein receptor 1)
- PAPPA (pappalysin 1)
- PLA2G1B (phospholipase A2 group IB)
- PLA2G7 (phospholipase A2 group VII)
- PON1 (paraoxonase 1)
- PON2 (paraoxonase 2)
- PPARG (peroxisome proliferator activated receptor gamma)
- REN (renin)
- SCARB1 (scavenger receptor class B member 1)
- SELE (selectin E)
- SELP (selectin P)
- SERPINE1 (serpin family E member 1)
- SMUG1 (single-strand-selective monofunctional uracil-DNA glycosylase 1)
- SOAT1 (sterol O-acyltransferase 1)
- SPP1 (secreted phosphoprotein 1)
- TFPI (tissue factor pathway inhibitor)
- TGFB1 (transforming growth factor beta 1)
- TIMP1 (TIMP metallopeptidase inhibitor 1)
- TIMP2 (TIMP metallopeptidase inhibitor 2)
- TLR4 (toll like receptor 4)
- TNF (tumor necrosis factor)
- TNFRSF11B (TNF receptor superfamily member 11b)
- UBAP1 (ubiquitin associated protein 1)
- VCAM1 (vascular cell adhesion molecule 1)
- VEGFA (vascular endothelial growth factor A)
- VWF (von Willebrand factor)
